# spindle organization

Organism: Sus scrofa
Source: Gene Ontology annotations
Aspect: biological process
Evidence codes: IBA biological aspect of ancestor; IEA electronic annotation

A process that is carried out at the cellular level which results in the assembly, arrangement of constituent parts, or disassembly of the spindle, the array of microtubules and associated molecules that forms between opposite poles of a eukaryotic cell during DNA segregation and serves to move the duplicated chromosomes apart.

Genes annotated directly (5):
- ASPM (assembly factor for spindle microtubules): involved in, IBA; IEA
- CEP72 (centrosomal protein 72): involved in, IBA
- RGS14 (regulator of G protein signaling 14): involved in, IBA; IEA
- NTMT1 (N-terminal Xaa-Pro-Lys N-methyltransferase 1): involved in, IBA; IEA
- KIZ (kizuna centrosomal protein): involved in, IEA; IBA

Genes annotated directly: involved in, IEA (7):
CENPE, CHD3, CKAP5, KIF11, KNSTRN, SPAG5, UVRAG

Further genes annotated to more specific terms (110):
- A0A287AFW9
- ABRAXAS1 (abraxas 1, BRCA1 A complex subunit)
- ABRAXAS2 (abraxas 2, BRISC complex subunit)
- AFG2B (AFG2 AAA ATPase homolog B)
- ARHGEF10 (Rho guanine nucleotide exchange factor 10)
- AURKA (aurora kinase A)
- AURKB (aurora kinase B)
- AURKC (aurora kinase C)
- BCCIP (BRCA2 and CDKN1A interacting protein)
- BIRC5 (baculoviral IAP repeat containing 5)
- CCDC61 (coiled-coil domain containing 61)
- CCDC66 (coiled-coil domain containing 66)
- CCDC69 (coiled-coil domain containing 69)
- CENPH (centromere protein H)
- CEP126 (centrosomal protein 126)
- CEP192 (centrosomal protein 192)
- CEP57 (centrosomal protein 57)
- CEP57L1 (centrosomal protein 57 like 1)
- CEP63 (centrosomal protein 63)
- CFAP100 (cilia and flagella associated protein 100)
- CHEK2 (checkpoint kinase 2)
- CLASP1 (cytoplasmic linker associated protein 1)
- CSNK1D (casein kinase 1 delta)
- DCAF13 (DDB1 and CUL4 associated factor 13)
- DCTN2 (dynactin subunit 2)
- DCTN6 (dynactin subunit 6)
- DLGAP5 (DLG associated protein 5)
- EML1 (EMAP like 1)
- EZR (ezrin)
- F1SMH1
- FAM110A (family with sequence similarity 110 member A)
- GOLGA2 (golgin A2)
- GPSM2 (G protein signaling modulator 2)
- GTF2B (general transcription factor IIB)
- HAUS1 (HAUS augmin like complex subunit 1)
- HAUS2 (HAUS augmin like complex subunit 2)
- HAUS4 (HAUS augmin like complex subunit 4)
- HAUS5 (HAUS augmin like complex subunit 5)
- HAUS6 (HAUS augmin like complex subunit 6)
- HAUS7 (HAUS augmin like complex subunit 7)
- HAUS8 (HAUS augmin like complex subunit 8)
- HDAC3 (histone deacetylase 3)
- INCENP (inner centromere protein)
- INO80 (INO80 complex ATPase subunit)
- KASH5 (KASH domain containing 5)
- KATNAL2 (katanin catalytic subunit A1 like 2)
- KIF21B (kinesin family member 21B)
- KIF23 (kinesin family member 23)
- KIF3B (kinesin family member 3B)
- KIF4A (kinesin family member 4A)
- KIFC1 (kinesin family member C1)
- KPNB1 (karyopherin subunit beta 1)
- LIMK2 (LIM domain kinase 2)
- LZTS2 (leucine zipper tumor suppressor 2)
- MAP10 (microtubule associated protein 10)
- MAP1S (microtubule associated protein 1S)
- MAP9 (microtubule associated protein 9)
- MAPRE1 (microtubule associated protein RP/EB family member 1)
- MAPRE2 (microtubule associated protein RP/EB family member 2)
- MAPRE3 (microtubule associated protein RP/EB family member 3)
- MASTL (microtubule associated serine/threonine kinase like)
- MISP (mitotic spindle positioning)
- MOS (MOS proto-oncogene, serine/threonine kinase)
- MZT1 (mitotic spindle organizing protein 1)
- NCOR1 (nuclear receptor corepressor 1)
- NDC80 (NDC80 kinetochore complex component)
- NEK2 (NIMA related kinase 2)
- NUDC (nuclear distribution C, dynein complex regulator)
- NUF2 (NUF2 component of NDC80 kinetochore complex)
- NUMA1 (nuclear mitotic apparatus protein 1)
- PLK1 (polo like kinase 1)
- PLK3 (polo like kinase 3)
- PLK5 (polo like kinase 5 (inactive))
- PPP2R1A (protein phosphatase 2 scaffold subunit Aalpha)
- PPP2R1B (protein phosphatase 2 scaffold subunit Abeta)
- PRC1 (protein regulator of cytokinesis 1)
- PRICKLE1 (prickle planar cell polarity protein 1)
- PTPA (protein phosphatase 2 phosphatase activator)
- RAB11A (RAB11A, member RAS oncogene family)
- RACGAP1 (Rac GTPase activating protein 1)
- RANGRF (RAN guanine nucleotide release factor)
- RCC1 (regulator of chromosome condensation 1)
- RHOA (ras homolog family member A)
- SAC3D1 (SAC3 domain containing 1)
- SBDS (SBDS ribosome maturation factor)
- SKA1 (spindle and kinetochore associated complex subunit 1)
- SKA2 (spindle and kinetochore associated complex subunit 2)
- SKA3 (spindle and kinetochore associated complex subunit 3)
- SMC1A (structural maintenance of chromosomes 1A)
- SMC3 (structural maintenance of chromosomes 3)
- SPAST (spastin)
- SPC25 (SPC25 component of NDC80 kinetochore complex)
- SPICE1 (spindle and centriole associated protein 1)
- STAG1 (STAG1 cohesin complex component)
- STIL (STIL centriolar assembly protein)
- TACC1 (transforming acidic coiled-coil containing protein 1)
- TACC2 (transforming acidic coiled-coil containing protein 2)
- TACC3 (transforming acidic coiled-coil containing protein 3)
- TBCE (tubulin folding cofactor E)
- TPPP (tubulin polymerization promoting protein)
- TPX2 (TPX2 microtubule nucleation factor)
- TUBG2 (tubulin gamma 2)
- TUBGCP3 (tubulin gamma complex component 3)
- TUBGCP5 (tubulin gamma complex component 5)
- TUBGCP6 (tubulin gamma complex component 6)
- UHRF1 (ubiquitin like with PHD and ring finger domains 1)
- VCP (valosin containing protein)
- WDR62 (WD repeat domain 62)
- WRAP73 (WD repeat containing, antisense to TP73)
- ZNF207 (zinc finger protein 207)

Identifier: GO:0007051
Synonyms: spindle organisation
Parent terms: is a microtubule cytoskeleton organization; is a cell cycle process
Child terms with annotated genes: meiotic spindle organization (12); mitotic spindle organization (73); astral microtubule organization (10); spindle assembly (71); spindle disassembly (3); spindle elongation (8)
